Set: Familial infantile myoclonic epilepsy ORPHA:352582
Species: Homo sapiens
Database: Enrichr library Orphanet Augmented 2021
Set type: genes associated with a disease
Resource: http://www.orphadata.org/

Genes (102):
ABCC8, ACTL6B, ADAM11, ADCY1, ADGRL1, ANKRD13B, APC2, APLP1, ARHGAP39, ARHGDIG, ARVCF, ASPNAT, B4GALNT1, B4GALNT4, BRSK1, BRSK2, BSN, CAMK2B, CAMK2N2, CASKIN1, CBARP, CDK5R2, CELF3, CELF5, CELSR2,
CERS1, CHD5, CHRNA4, CPLX1, CSPG5, CTXN1, DBNDD1, EEF1A2, FAM171A2, FAM222A, FBXL16, FLRT1, FOXRED2, GABRD, GDF1, GRIN1, HAPLN2, HCN2, HPCA, HRH3, IL17D, JPH3, KCNC1, KCNQ2, KIF1A,
LINGO1, LONRF2, LRRC4B, MAPK8IP1, MAPK8IP2, MAPT, MAST1, MATCAP1, MEGF8, MPP2, MTSS2, MUM1, MYT1, NCDN, NDRG4, NLGN2, NPTXR, NYAP1, OGDHL, PALM, PDIA2, PDXP, PPFIA3, PRR36, RAB3A,
RAB40B, SCAMP5, SCRT1, SEZ6L2, SLC12A5, SLC8A2, SMIM45, SNAP25, SNCB, SPTBN2, SPTBN4, SRCIN1, SRRM3, STXBP1, SYP, SYT3, SYT7, TBC1D24, TMEM145, TMEM151A, TMEM179, TMEM59L, TNPO2, TTBK1, TTC9B,
UNC13A, VWA5B2
